Disease: Agammaglobulinemia-early-onset hypertrophic cardiomyopathy-neutropenia syndrome
Species: Homo sapiens
Database: Orphanet rare diseases and associated genes
Identifier: ORPHA:693647
Parent terms: is a Syndrome associated with hypertrophic cardiomyopathy; is a Syndrome with congenital neutropenia as a major feature; is a Syndromic agammaglobulinemia

Associated genes (1):
- FNIP1 (folliculin interacting protein 1): disease-causing germline mutation(s) (loss of function), PMID:32905580
